Organism: Mus musculus
Source: miEAA, miRWalk Pathways mature

microRNAs (3):
- mmu-miR-1a-3p
- mmu-miR-30e-5p
- mmu-miR-24-3p

microRNA set: WP163 Cytoplasmic Ribosomal Proteins
